Organism: Homo sapiens
Source: Harmonizome dataset DisGeNET Gene-Disease Associations
Set type: disease
Association: gene-disease associations curated from genetic association studies
Measurement: genetic association by data aggregation from genome-wide association and other genetic association studies

Genes (127):
ABL1, ACE, ACTB, ADIPOQ, AHSA1, AIMP2, ANK1, APEX1, APLF, APOA1, ATM, ATR, BLM, BRCA1, BRIP1, CALCA, CASP1, CAT, CDC42, CDKN2A, CES2, CHD9, CKMT2, COL3A1, CRK,
DCN, DDX19A, DDX46, DESI1, DHX16, DHX9, DKC1, DNA2, EFEMP1, ENOSF1, ERCC1, ERCC4, EWSR1, EXD3, EXO1, FANCD2, FEN1, FGFR1, FN1, GCK, GOLGA3, GRAP2, GTF2IRD2, GYPA, H2AX,
HFM1, HOXA1, HOXA10, HOXA11, HOXA13, HOXA3, HOXA4, HOXA5, HOXA6, HOXA7, HOXA9, ICAM1, IGF2, IGFBP3, IL1A, IL1B, INSR, KDR, LIG4, LMNA, MAPK1, MAPK14, MBNL1, MECP2, MLH1,
MMRN1, MON2, MRE11, MTOR, MYC, NBN, NEIL1, OGG1, PARP1, PCNA, PIWIL1, PIWIL4, PLG, PLIN1, POLB, POLD1, POLDIP2, POLL, POU1F1, PPARG, PPP2CB, PRKAR1A, PRPF19, RAC1, RAD51,
RAD54L, RBPMS, RECQL, RECQL4, RECQL5, RNF19A, RPS3, RPS6KA3, SAMHD1, SERPINE1, SIRT6, SLC20A1, SLC2A1, SLC35G1, SSRP1, SUMO1, TAGLN, TERT, TFRC, TGFB1, TIMP1, TOP3A, TP53, WRN, WRNIP1,
XRCC5, XRCC6

Set: Werner Syndrome
OMIM mapping confirmed by DO. [LS]. (Human Disease Ontology, DOID_5688)
Link: https://www.disgenet.org/browser/0/1/0/C0043119
